Organism: Schizosaccharomyces pombe
Source: PomBase single-locus phenotype annotations

Genes whose perturbation gives this phenotype (1):
- cnx1 (calnexin Cnx1): cnx1-mini (partial_amino_acid_deletion, Not assayed or wild type, microscopy) PMID:25803873

Phenotype: decreased rate of endocytosis during nitrogen starvation
A cellular process phenotype observed in the vegetative growth phase of the life cycle in which the rate, or speed, of endocytosis is decreased when the cell is subject to nitrogen starvation. A phenotype may affect endocytosis of all cargoes, or of specific cargo such as a particular protein.
Identifier: FYPO:0006384
Synonyms: decreased rate of actin-mediated endocytosis during nitrogen starvation; decreased rate of endocytosis during nitrogen depletion; decreased rate of endocytosis during nitrogen deprivation; reduced rate of endocytosis during nitrogen starvation
Parent terms: is a abnormal endocytosis
